unc5c
Homo sapiens, Harmonizome dataset GeneRIF Biological Term Annotations

unc-5 homolog C (C. elegans). This gene product belongs to the UNC-5 family of netrin receptors. Netrins are secreted proteins that direct axon extension and cell migration during neural development. They are bifunctional proteins that act as attractants for some cell types and as repellents for others, and these opposite actions are thought to be mediated by two classes of receptors. The UNC-5 family of receptors mediate the repellent response to netrin; they are transmembrane proteins containing 2 immunoglobulin (Ig)-like domains and 2 type I thrombospondin motifs in the extracellular region. [provided by RefSeq, Jul 2008] (NCBI Entrez Gene Database, 8633)

Set type: biological term
Association: gene-biological term associations from literature-supported statements describing functions of genes
Measurement: association by literature curation

Genes (6):
DSCAM NTN4 DCC NTN1 UNC5B UNC5C
